Disease: Nicotine Dependence
Species: Homo sapiens
Database: DisGeNET, all sources
UMLS: C0028043
Class: Mental or Behavioral Dysfunction

Score 0.3 or more (14):
CHRNA3, BDNF, CHRNA5, CYP2A6, DRD2, CHRNA7, AHR, IL6, CXCL8, LCP1, PLEKHG1, RPTOR, LYSMD3, MIR218-2

Score 0.1 to 0.3 (5):
CHRNA4, CHRNB3, CHRNB4, CHRNA6, ANKK1

Score below 0.1, mostly text-mined (151):
CHRNB2, COMT, OPRM1, SLC6A4, SLC6A3, NRXN1, CNR1, DBH, CYP2B6, DDC, DRD1, ERBB4, GRM5, MAOA, CHRNA2, CHRNB1, CPD, DRD3, DRD4, GABBR1, GABRA2, HCRT, HTR2A, HTR3A, NCAM1,
HTR3B, NRXN3, GABBR2, TTC12, SAGE1, ACHE, ALDH2, CHAT, CHRND, CYP2E1, ACE, DRD5, GABRA4, HCRTR2, NTRK2, TAS2R38, TH, TPH1, WASF1, NRG3, TAS2R16, GAL, CHRNA9, GRIN3A, TAAR1,
COPD, ACTB, ADH1B, ADH1C, ADH7, APBB1, APP, RHOA, ARRB1, ARRB2, ARSD, CAD, CAMK4, CCK, CD40, CHRM1, CHRM2, CHRNA1, CHRNG, CRH, CRHR1, CRP, CYP2A13, CYP3A5, DLG4,
DNM1, DNMT3B, F2R, FAAH, FMO1, FMO3, FN1, GABRE, GALR1, GM2A, GRIA4, GRIK2, NR3C1, GRM2, GRM7, GSTM1, GSTT1, HINT1, IKBKB, IL1B, KCNJ6, NF2, NFKB1, NPY2R, OPRK1,
PLA2G1B, PLG, PON1, PPARA, PTEN, RGS2, SLC18A2, TAC1, TCF7L2, THAS, TYRP1, NR4A3, PLA2G6, KMO, ARHGEF7, TBPL1, CARTPT, AKR1A1, RAPGEF3, FTCD, RAPGEF4, GABARAP, ZCCHC14, KANK1, NAAA,
HPGDS, SLCO3A1, ASCC1, SHC3, MEG3, FRMD4A, CCAR1, CACNA2D3, AKR1B10, CHRNA10, PNPLA2, SEMA6A, CSMD1, ANAPC1, CLPTM1L, PPP1R1B, CHRFAM7A, EGLN2, TPH2, CD200R1, OR2AG1, LINC01139, LINC00460, LINC02210-CRHR1, STIN2-VNTR,
H3P40
